Organism: Homo sapiens
Source: DGIdb

Targets (4):
- DDB1 (damage specific DNA binding protein 1): modulator; ChEMBL
- RBX1 (ring-box 1): modulator; ChEMBL
- CRBN (cereblon): modulator; ChEMBL, GuideToPharmacology, TTD
- CUL4A (cullin 4A): modulator; ChEMBL

Compound: IBERDOMIDE
